# centriole-centriole cohesion

Organism: Canis lupus familiaris
Source: Gene Ontology annotations
Aspect: biological process
Evidence codes: IBA biological aspect of ancestor; IEA electronic annotation

The cell cycle process in which the two centrioles within a centrosome remain tightly paired.

Genes annotated directly (3):
- RTTN (rotatin): involved in, IBA; IEA
- CEP44 (centrosomal protein 44): involved in, IBA; IEA
- SGO1 (shugoshin 1): involved in, IBA; IEA

Genes annotated directly: involved in, IEA (8):
- CNTLN (centlein)
- CEP68 (centrosomal protein 68)
- CEP250 (centrosomal protein 250)
- CROCC (ciliary rootlet coiled-coil, rootletin)
- DCTN1 (dynactin subunit 1)
- CEP135 (centrosomal protein 135)
- CCDC102B (coiled-coil domain containing 102B)
- NIN (ninein)

Identifier: GO:0010457
Parent terms: is a cell cycle process; part of centrosome cycle
